# 3'-phosphoadenosine 5'-phosphosulfate biosynthetic process

Organism: Danio rerio
Source: Gene Ontology annotations
Aspect: biological process
Evidence codes: IEA electronic annotation

The chemical reactions and pathways resulting in the formation of 3'-phosphoadenosine 5'-phosphosulfate, a naturally occurring mixed anhydride. It is an intermediate in the formation of a variety of sulfo compounds in biological systems.

Genes annotated directly (1):
- papss2b (3'-phosphoadenosine 5'-phosphosulfate synthase 2b): involved in, IEA

Identifier: GO:0050428
Synonyms: 3'-phosphoadenosine 5'-phosphosulfate anabolism; 3'-phosphoadenosine 5'-phosphosulfate biosynthesis; 3'-phosphoadenosine 5'-phosphosulfate formation; 3'-phosphoadenosine 5'-phosphosulfate synthesis; 3'-phosphoadenosine 5'-phosphosulphate biosynthesis; 3'-phosphoadenosine 5'-phosphosulphate biosynthetic process
Parent terms: is a purine ribonucleotide biosynthetic process; is a purine ribonucleoside bisphosphate biosynthetic process; is a sulfur compound biosynthetic process; is a 3'-phosphoadenosine 5'-phosphosulfate metabolic process
